RNF112 (Homo sapiens): relations recorded in curated interaction databases

RNF112 interacts with A2M (IntAct) [PMID 32814053]; APP (IntAct) [PMID 32814053]; ATXN1 (IntAct) [PMID 32814053]; DBH (IntAct) [PMID 32814053]; DCTN1 (IntAct) [PMID 32814053]; ELAVL4 (IntAct) [PMID 32814053]; GRN (IntAct) [PMID 32814053]; HTT (IntAct) [PMID 32814053]; LRRC31 (BioGRID) [PMID 33005030]; MECP2 (IntAct) [PMID 32814053]; NDUFV2 (IntAct) [PMID 32814053]; OPTN (IntAct) [PMID 32814053]; PARK7 (IntAct) [PMID 32814053]; PEX26 (IntAct) [PMID 32814053]; PHYH (IntAct) [PMID 32814053]; PRKN (IntAct) [PMID 32814053]; PRPH (IntAct) [PMID 32814053]; PSEN1 (IntAct) [PMID 32814053]; RNF11 (IntAct) [PMID 32814053]; RNF123 (BioGRID) [PMID 29676528]; SNCA (IntAct) [PMID 32814053]; SOD1 (IntAct) [PMID 32814053]; TARDBP (IntAct/BioGRID) [PMID 32814053, 35701899]; UCHL1 (IntAct) [PMID 32814053].